Organism: Mus musculus
Source: Gene Ontology annotations
Aspect: biological process
Evidence codes: IEA electronic annotation; IMP mutant phenotype; ISO sequence orthology

Genes annotated directly (2):
- Tbx20 (T-box 20): involved in, IMP PMID:15843409
- Gja5 (gap junction protein, alpha 5): involved in, IEA; ISO

GO term: pulmonary valve formation
The developmental process pertaining to the initial formation of the pulmonary valve from unspecified parts. This process begins with the specific processes that contribute to the appearance of the discrete structure and ends when the structural rudiment is recognizable.
Identifier: GO:0003193
Parent terms: is a heart valve formation; part of pulmonary valve morphogenesis
